GO term: myotube cell development
Species: Gallus gallus
Database: Gene Ontology annotations
Description: The process aimed at the progression of a myotube cell over time, from initial commitment of the cell to a specific fate, to the fully functional differentiated cell. Myotubes are multinucleated cells that are formed when proliferating myoblasts exit the cell cycle, differentiate and fuse.
Identifier: GO:0014904
Parent terms: is a striated muscle cell development; part of myotube differentiation
Child terms with annotated genes: myotube cell development involved in skeletal muscle regeneration (1); skeletal muscle fiber development (9)
Aspect: biological process
Evidence codes: IEA electronic annotation

Genes annotated directly (2):
- IGF1 (insulin like growth factor 1): involved in, IEA
- MYOD1 (myogenic differentiation 1): involved in, IEA

Further genes annotated to more specific terms (10):
- ACTA1 (actin alpha 1, skeletal muscle)
- ACTN1 (actinin, alpha 1)
- AMBRA1 (autophagy and beclin 1 regulator 1)
- CNTNAP1 (contactin associated protein 1)
- KLHL40 (kelch like family member 40)
- LMOD3 (leiomodin 3)
- MYORG (myogenesis regulating glycosidase)
- MYORGL (myogenesis regulating glycosidase like)
- SELENON (selenoprotein N)
- TMEM182 (transmembrane protein 182)
